# ZNF536 (zinc finger protein 536)

Organism: Homo sapiens
Source: ChEA3 tissue library, circulatory
Content: genes co-expressed with the factor in samples of this tissue

Co-expressed genes (299):
MYL4, CTD-2146O16.1, PPP1R1C, RP11-415D17.1, TRIM55, CMTM5, MRPS36P4, MYH6, RP11-482L11.1, MAB21L4, RP11-93L14.1, TNNI1, NPPA, ATP2A2, SCGN, GJA3, GRXCR2, ACTC1, RP11-578F21.1, RBFOX1, REEP1, IGLV3-27, AL137164.1, GPD1L, SNX2P2,
SLMAP, RP11-882I15.1, SOX10, SHD, NECAB1, MB, SMYD1, DCUN1D2, CNTNAP2, RGSL1, RP11-119H12.3, ERBB4, C4A, NDUFAF4P4, CTB-56J15.1, PXDNL, NLGN4X, ASPG, NRXN1, BRIX1P1, PLP1, RP11-415I12.2, MYOM3, KLHL31, TLCD4,
IGKV1D-13, KCNIP2, CSPG4P12, ESRRG, SRL, RGS6, KIF1A, SGCD, PRIMA1, CASQ2, BMP7, CORIN, SNAP91, CHIAP1, PLCXD3, FPGT-TNNI3K, PGM5, AC006461.2, TRDN, SLCO5A1, TBX5, RNF115, ANO5, TGFBR3, PPP1R1A,
ZNF859P, DNM1P51, RP11-8L18.2, MITF, HCN4, RAB21, TMEM182, HSPB3, CD180, AC024067.1, RARRES1, AC104389.31, POM121L13P, SMPX, MPPED2, RBPMS2, LRRC53, PCDH20, IGSF9B, DIRAS1, RP11-795J1.2, CHRM2, LDB3, KLHL41, TMEM65,
NEBL, GLP1R, SPTLC3, PALM2AKAP2, SLC27A6, MTND2P33, SMTNL2, AC005477.1, ADGRD1, FGF12, RP11-301A5.2, PRSS48, MYOT, RP11-823P9.3, SORCS1, GAREM1, OTOGL, RP11-287J9.1, RP11-108A14.2, PPP1R12B, BSNDP1, MYBPC3, GABRB3, MPP3, BMP5,
CHL1, FBXO15, RHEBP3, RP11-137L10.5, RP11-526A4.1, CPEB4, KCNA5, GPX3, STYXL2, RP11-456J20.2, C5orf47, CCDC169, CCDC83, BCO2, ASB2, SBSPON, PGAM2, RP1-145M24.1, RP11-1072C15.7, CXXC4, C8orf34, LCLAT1, RYR2, GLP2R, RP11-56H7.2,
RNF150, GJA6P, RP11-310K10.1, TTN, ATP1A2, AL133244.1, PROX1, MTRFR, RP4-775D17.1, RPS4XP5, VNN3P, TAC4, RAMP3, GS1-115G20.2, GNG7, LDHAL6DP, SCN7A, KCTD9P4, KIF21A, CCDC160, RPL7L1P2, POPDC1, PPP1R14C, MTCO3P19, GRIA1,
RASL12, ZNF75BP, RP11-95P2.4, NAALAD2, LRRFIP2, DPY19L2P2, ENPEP, MAOB, RP11-608O8.2, PWWP3B, ATP5F1AP10, C4B, TPRXL, TRIM54, OR51A10P, RP11-1081M5.3, NIPSNAP3B, USP2, MAPK4, OR4C14P, RP11-65E10.1, KCNJ5, KLF9, TMED11P, DNAJA4,
DLG2, CACNA1C, TCL1A, BMPR1AP1, RP4-533D7.3, OR51B2, TRPM3, COX4I2, SLC4A3, PPM1L, SPP2, SLC5A1, RP5-926E3.1, CYP4F11, RP3-428A13.1, FSIP2, SYT2, CCDC122, UGT1A7, KCNJ4, ATP9B, MGAT4C, BTBD18, PDLIM5, HSPB7,
RP1-102G20.2, WDPCP, SYNM, PLEKHA5, PMP2, IQCF3, LRRTM3, KCNQ1, AP000350.6, GALNT17, RAMP1, SOX6, MTCO3P2, EFHC1, RP4-809F4.1, CSPG4P11, HTN1, RPL36AP33, DCP1B, LONRF2, PLA2G2A, FCRL5, ADPRHL1, PPARGC1A, ADAMTS5,
TNNT2, SCARA5, OTUD1, CSRP3, SPATA6, GSTM3P2, CYP46A1, FITM2, SLC25A27, MYPN, TMEM212, HIPK3, RP11-701H24.9, KRTAP10-12, SZT2, PDK4, UBE2QL1, ABCC5, AACSP1, GFRA1, USP9YP5, XIRP1, IL5, FHIP1A, RP11-468N14.4,
FAM228B, RP11-1114A5.6, RP11-1281K21.10, EBF1, MLYCD, IFNW1, WNK1, LRRC10, PPP1R3A, KCNK1, AP002962.1, SHISA9, KLHL24, ZNF154, POTEC, SYNPO2, GABRA4, PDE7A, ANKLE1, RP11-8L18.3, COBL, L3MBTL4, POF1B, RP11-646I19.1
